Organism: Mus musculus
Source: miEAA, GO Annotations indirect mature

microRNAs (1):
mmu-miR-148a-3p

microRNA set: low-affinity IgG receptor activity (GO:0019772)
